# Srf (serum response factor) (part 5 of 5)

Organism: Mus musculus
Source: UniBind robust binding sites
Method: ChIP-seq peaks with a well-placed motif match, within 1000 bases of a transcription start site; from most of the collection's experiments

Genes with a site, most supported first, continued:
Snord58b, Ier3ip1, ENSMUSG00000117732, Pias2, Atp5f1a, ENSMUSG00000087838, Setbp1, Rbfaos, Kcng2, Galr1, Zfp236, Gm10524, Zfp516, ENSMUSG00000118060, Ptgr3, Zfp407, Socs6, Rttn, Mir6359, Tmx3, Gm45871, Mrpl21, Ighmbp2, Ppp6r3, 1810055G02Rik,
Gm36608, Chka, ENSMUSG00000082848, Aldh3b1, Gstp2, Cdk2ap2, Carns1, Rad9a, Gm30082, Rbm4, Ccs, Ccdc87, Bbs1, Peli3, B4gat1, Gm50388, Yif1a, Drap1, AI837181, Cfl1, Kat5, Sipa1, Ltbp3, Malat1, ENSMUSG00000043488,
ENSMUSG00000098543, ENSMUSG00000098974, ENSMUSG00000098986, Tigd3, Vps51, Cdca5, Zfpl1, ENSMUSG00000084742, Gpha2, Atg2a, Gpr137, Bad, Vegfb, Nudt22, Trpt1, Plaat5, Gm25855, Gm25894, Tmem223, Hnrnpul2, Ttc9c, Snora57, 1810009A15Rik, Mir5136, Gm49416,
Ints5, ENSMUSG00000114220, Tut1, Ahnak, Asrgl1, ENSMUSG00000024658, Gm50345, Fth1, Tmem216, Ms4a19, Or5a3, Gm47243, ENSMUSG00000118126, Gm50276, Anxa1, Aldh1a7, ENSMUSG00000118047, Klf9, Mir1192, Mamdc2, Gm50114, Glis3, Gm9895, Rcl1, A930007I19Rik,
9130016M20Rik, Stambpl1, Ifit1bl1, Ifit1, Ifit1bl2, Htr7, ENSMUSG00000117990, Ppp1r3c, Tnks2, A330032B11Rik, Kif11, Hhex, Gm38345, Rbp4, Fra10ac1, Tbc1d12, Pdlim1, Ccnj, Blnk, Tll2, ENSMUSG00000088220, Mms19, Morn4, Zfyve27, Golga7b,
4933403J19Rik, Scd2, Scd4, Gm20538, Pax2, Mrpl43, Twnk, Fbxw4, Hps6, Ldb1, Elovl3, Actr1a, Trim8, Pdcd11, Atp5mk, Calhm2, Gm50339, Neurl1a, Stn1, Gm50281, Mir8090, 1700054A03Rik, ENSMUSG00000118003, ENSMUSG00000118369, Gm10197,
4833407H14Rik, Gpam, ENSMUSG00000118099, Acsl5, Gm32441, Ccdc186, Trub1, Pdzd8, Emx2, Emx2os, Cacul1, Nanos1, Prdx3, Zfp950, Csf2ra, Sephs1, ENSMUSG00000069188, Sec61a2, ENSMUSG00000085818, Dhtkd1, Echdc3, Celf2, Gata3, Itih2, Itih5,
Sfmbt2, Gm13261, Gm37851, Ankrd16, Fbh1, Gm38014, Mindy3, Pter, Gm37894, H2al2a, Gm13330, ENSMUSG00000086340, Mir7655, ENSMUSG00000086882, Commd3, ENSMUSG00000098575, Acbd5, Gm13422, Psd4, Cacna1b, Nsmf, ENSMUSG00000092845, Gm13387, Nelfb, Tubb4b,
Cysrt1, Tprn, Ptgds, Traf2, Ubac1, Qsox2, Snapc4, Sec16a, 0610009E02Rik, Sardh, Pierce1, Gbgt1, Ak8, Spaca9, Ddx31, Gtf3c4, Cfap77, Ttf1, Med27, ENSMUSG00000048316, Zer1, Tbc1d13, ENSMUSG00000099041, Phyhd1, Crat,
Ier5l, Tor1b, LOC139307843, Qrfp, Nup214, Plpp7, Prrc2b, ENSMUSG00000099155, Mir3154, Mir199b, Bbln, Dpm2, Ak1, Eng, Sh2d3c, Cfap157, Lrsam1, Rpl12, Slc2a8, Gm38299, Ralgps1, Zbtb43, ENSMUSG00000086939, Mvb12b, Pbx3,
B3galt9, Traf1, Lhx6, Rabgap1, Zbtb26, Zbtb6, ENSMUSG00000083722, Nr6a1, Ppp6c, ENSMUSG00000098566, Gm13470, Gm13481, ENSMUSG00000085357, Lypd6, Mmadhc, Gm13483, Gm28639, Fmnl2, Arl6ip6, Prpf40a, Gm13546, ENSMUSG00000086603, Marchf7, Ly75, ENSMUSG00000086578,
Pla2r1, Tank, Psmd14, Cobll1, ENSMUSG00000086881, Csrnp3, Galnt3, Gm28638, Stk39, Spc25, Dhrs9, Fastkd1, Phospho2, Cfap210, Tlk1, Hat1, ENSMUSG00000064263, Itga6, Cdca7, Sp3, Sp3os, Sp9, Wipf1, Atp5mc3, Hoxd13,
Hoxd9, Gm28793, Hoxd8, Hoxd1, ENSMUSG00000082152, Ift70b, Plekha3, Dnajc10, Gm13684, Zswim2, Tfpi, Selenoh, Zdhhc5, Slc43a3, Ptprj, Fnbp4, Kbtbd4, Ndufs3, Mybpc3, Madd, Arfgap2, Harbi1, Atg13, Large2, Mapk8ip1,
Mir7221, Accsl, Alkbh3os1, Gm10801, Iftap, Cd44, Fbxo3, 4931422A03Rik, Hipk3, ENSMUSG00000077236, Tcp11l1, Qser1, ENSMUSG00000083856, Mettl15, Kif18a, Gm20638, Gm45346, Ccdc34, ENSMUSG00000082512, Emc4, Ryr3, Fmn1, Scg5, Zfp770, Dph6,
Gm13972, Gpr176, Pak6, Ankrd63, Ccdc9b, Knstrn, Rmdn3, Dnajc17, Zfyve19, Spint1, Chac1, Ndufaf1, ENSMUSG00000082029, Rtf1, Itpka, Gm25857, Haus2, Lrrc57, Mapda, Trp53bp1, Gm14978, Ell3, Serf2, Gm22953, Hypk,
Serinc4, Golm2, Gm14019, Spg11, Sord, Duoxa2, Duox2, Shf, ENSMUSG00000087017, Myef2, Fbn1, Sppl2a, Blvra, Prom2, Gm29010, Anapc1, Mertk, Gm14011, Fbln7, Zc3h6, Gm10762, ENSMUSG00000087151, AI847159, Slc20a1, Gm56350,
Vps16, Pced1a, Ubox5, Fastkd5, Ddrgk1, ENSMUSG00000084694, Atrn, ENSMUSG00000085566, Pank2, Smox, Rassf2, Shld1, Chgb, Plcb4, Snap25, Jag1, Btbd3, Snx5, Mgme1, Sec23b, Insm1, Gm14120, Cst9, Zfp1004, Zfp937,
Zfp1001, Abhd12, Tmem74b, Mir1953, Tbc1d20, Sox12, 6820408C15Rik, Zcchc3, 1700030C14Rik, Tpx2, Xkr7, Hck, Kif3b, Dnmt3c, Snta1, Cbfa2t2, Necab3, Chmp4b, 2310005A03Rik, Itch, Edem2, Procr, Uqcc1, Spag4, Norad,
Tgif2, 5730471H19Rik, Gm14248, Dsn1, Mtcl2, Samhd1, Ghrh, Platr27, Gm23925, Top1, Plcg1, Zhx3, Chd6, Gm45447, L3mbtl1, Mir7003, Serinc3, 0610039K10Rik, Tomm34, ENSMUSG00000084446, Matn4, ENSMUSG00000086179, Wfdc2, Dnttip1, Wfdc3,
Tnnc2, Cd40, Elmo2, Eya2, Gm11465, Gm11461, ENSMUSG00000085129, Gm14267, Prex1, Arfgef2, Cse1l, Stau1, Ptgis, Slc9a8, Gm11475, ENSMUSG00000093476, ENSMUSG00000087684, ENSMUSG00000092849, Kcng1, Zfp64, ENSMUSG00000086348, Tshz2, Mims2, Aurka, Cstf1,
Gnasas1, ENSMUSG00000098342, ENSMUSG00000098535, Ctsz, Tubb1, Gm14305, Gm14418, Gm14326, Zfp971, Cdh4, Zgpat, Arfrp1, Zbtb46, Dnajc5, Mir7006, Pkia, Zc2hc1a, Zbtb10, Zfand1, Chmp4c, Lrrcc1, Ca3, Bhlhe22, ENSMUSG00000102699, Trim55,
Nlgn1, Ect2, 1700125G22Rik, Tnfsf10, Mir3092, Rpl22l1, ENSMUSG00000103827, ENSMUSG00000085702, ENSMUSG00000065361, ENSMUSG00000102505, Actrt3, Lrrc34, Lrriq4, Sec62, ENSMUSG00000097786, Mfn1, Ccdc39, Dnajc19, ENSMUSG00000084530, Gm42692, Sox2, ENSMUSG00000098254, Gm42693, ENSMUSG00000085655, Mccc1os,
Acad9, Zfp267, ENSMUSG00000083388, Fgf2, Afg2a, Nudt6, Spry1, Gm42922, Gm43538, Plk4, ENSMUSG00000105258, Sclt1, Pcdh10, 2610316D01Rik, Slc7a11, ENSMUSG00000077420, Naa15, ENSMUSG00000104075, Mgst2, ENSMUSG00000103284, C130075A20Rik, Gm43804, Gm43805, Postn, Supt20,
ENSMUSG00000077710, Tm4sf4, ENSMUSG00000105389, Pfn2, Serp1, Eif2a, Erich6, Gpr87, Arhgef26, Mme, Plch1, Gm26850, Kcnab1, ENSMUSG00000048916, ENSMUSG00000103513, ENSMUSG00000103620, Rsrc1, ENSMUSG00000065245, Lxn, Golim4, Gria2, Npy2r, Dchs2, Gm38241, Gm42812,
Glt28d2, Gm37240, ENSMUSG00000106508, Dclk2, Gm37855, Kirrel1, Insrr, Crabp2, Iqgap3, Mef2d, Glmp, ENSMUSG00000096792, Pmf1, Mex3a, ENSMUSG00000093390, Syt11, Msto1, Pklr, Clk2, Entrep3, ENSMUSG00000086718, Dpm3, Efna1, Kcnn3, Gm24608,
Tpm3, Creb3l4, ENSMUSG00000105350, Gm16048, S100a16, S100a5, S100a7a, S100a10, Tdrkh, ENSMUSG00000097515, Gm42463, ENSMUSG00000084058, Rfx5, Pi4kb, Zfp687, Psmd4, Lysmd1, Scnm1, Sema6c, Cdc42se1, Mllt11, Mindy1, Gm4349, Ecm1, Mrps21,
C920021L13Rik, BC028528, Vps45, Otud7b, Mtmr11, Sf3b4, ENSMUSG00000097204, H2ac20, Gm42743, H3c13, Gm20628, H2bc18, ENSMUSG00000095701, ENSMUSG00000097539, ENSMUSG00000098392, ENSMUSG00000095260, ENSMUSG00000087610, Ankrd34a, Pex11b, Gm42957, Acp6, Fmo5, Pde4dip, Notch2, Wars2,
Tbx15, Ptgfrn, Gm42941, Gm43135, Mab21l3, Slc22a15, Vangl1, ENSMUSG00000089916, A230001M10Rik, Gm42679, Bcas2, Trim33, Syt6, Gm29572, ENSMUSG00000105355, Rap1a, Chil5, Dennd2d, Dram2, Cept1, ENSMUSG00000106426, Gstm5, 4933431E20Rik, Gstm7, Ampd2,
Gm12500, Amigo1, Cyb561d1, Gm12523, Gm12525, Tmem167b, Taf13, Wdr47, Aknad1, Eeig2, Slc25a24, Vav3, ENSMUSG00000105509, Rnpc3, Dph5, A930005H10Rik, Extl2, Slc30a7, Lrrc39, ENSMUSG00000106125, Slc35a3, Ptbp2, Tlcd4, ENSMUSG00000106455, Gm42777,
Prss12, ENSMUSG00000105784, Snora24, ENSMUSG00000077726, ENSMUSG00000105233, Camk2d, Gm42514, Gm43729, Neurog2, Tifa, Pitx2, Gm43697, Elovl6, Gm35986, Gar1, Pla2g12a, Col25a1, Ostc, Hadh, Gm22322, Ints12, Gstcd, Cxxc4, Slc9b1, Manba,
Ppp3ca, Gm4861, Ddit4l, H2az1, ENSMUSG00000105676, Adh5, Eif4e, Mir1956, Rap1gds1, Stpg2, Gbp7, Gtf2b, ENSMUSG00000104903, Selenof, Hs2st1, Rpl9-ps8, ENSMUSG00000106361, Dnai3, Ssx2ip, Ctbs, Gm16325, Ttll7, 4930555A03Rik, ENSMUSG00000084343, Gipc2,
Miga1, Ak5, AI115009, ENSMUSG00000064731, Rabggtb, ENSMUSG00000065463, Gm43400, Negr1, ENSMUSG00000085084, Gm43527, 1810013D15Rik, Cth, Gm24125, Sdcbp, Tox, Gm11827, Gm11831, Rbm12b2, Runx1t1, Ggh, Klhl32, Ufl1, Casp8ap2, Lyrm2, Rngtt,
Gm11934, Slc35a1, 1700009N14Rik, ENSMUSG00000090839, ENSMUSG00000056412, Bag1, Chmp5, Ubap2, Dcaf12, Gm26084, Ubap1, Myorg, Enho, Dctn3, Fancg, ENSMUSG00000096974, Ccdc107, Rmrp, ENSMUSG00000087142, Gba2, Rgp1, Or13j1, Reck, Melk, Fbxo10,
Slc25a51, Aldh1b1, Ccdc180, Tmod1, Xpa, Hemgn, ENSMUSG00000098518, Msantd3, Pgap4, Smc2, Smc2os, Nipsnap3b, Abca1, 4930522O17Rik, Gm12470, ENSMUSG00000084404, ENSMUSG00000085020, Elp1, Abitram, Ctnnal1, ENSMUSG00000099002, Gm25053, Gm12538, Dnajc25, ENSMUSG00000092345,
Gm12593, Snx30, ENSMUSG00000073843, Gm12910, Zfp37, Slc31a2, Rnf183, Hdhd3, Pole3, 4933430I17Rik, ENSMUSG00000085223, Zfp618, Gm11482, Tnfsf15, Tnc, Gm11216, Cdk5rap2, C630043F03Rik, ENSMUSG00000099334, Gm26379, Mpdz, ENSMUSG00000083385, Nfib, Gm11266, Zdhhc21,
Gm11413, Snapc3, ENSMUSG00000086413, Haus6, Dennd4c, Slc24a2, Gm12631, Focad, Klhl9, Gm12607, Cdkn2a, Dmrta1, Elavl2, ENSMUSG00000063314, Plaa, Mysm1, ENSMUSG00000086251, ENSMUSG00000052767, Junos, Nfia, Patj, ENSMUSG00000076294, Gm12681, Atg4c, Itgb3bp,
Cachd1, Sgip1, Dnai4, Slc35d1, Prkaa2, Plpp3, Usp24, Tmem61, Pars2, Gm12746, Ssbp3, Tmem59, Tceanc2, Yipf1, Glis1, ENSMUSG00000092723, Lrp8, Lrp8os3, ENSMUSG00000028612, Magoh, Zyg11b, Txndc12, Nrdc, Ttc39a, Ttc39aos1,
9630013D21Rik, Cdkn2c, Dmrta2, ENSMUSG00000085256, Mob3c, Faah, ENSMUSG00000078238, Rad54l, ENSMUSG00000028700, Ipp, Nasp, Hpdl, ENSMUSG00000086417, Eif2b3, Gm22980, Rps8, Gm26330, Snord38a, Snord55, Kif2c, Rnf220, Eri3, Dmap1, Ccdc24, Dph2,
Artn, Hyi, Med8, Szt2, Cdc20, Gm12868, Tmem269, P3h1, Gm12959, Scmh1, Ctps1, Nfyc, Zfp69, Trit1, Ndufs5, Mycbp, ENSMUSG00000088933, Pou3f1, ENSMUSG00000098760, Fhl3, Gnl2, Dnali1, Snip1, Mrps15, Oscp1,
Mnmip1, Thrap3, Gm25323, Map7d1, ENSMUSG00000087394, Ago3, AU040320, Ncdn, Tmem35b, Gjb3, Gjb4, CK137956, Zscan20, Zfp362, Ak2, ENSMUSG00000087575, Bsdc1, Tmem234, Eif3i, Iqcc, Tmem39b, 1700003M07Rik, Adgrb2, Sdc3, Gm12978,
Tmem200b, Gm12992, Gm50475, ENSMUSG00000084869, ENSMUSG00000080597, Rab42, Gm17300, Dnajc8, Gm24762, Gm13033, Ahdc1, Nr0b2, Gm29942, Sh3bgrl3, ENSMUSG00000098693, Trim63, Extl1, Paqr7, Mtfr1l, Ldlrap1, Maco1, ENSMUSG00000085002, Srrm1, Rcan3, Pnrc2,
Hmgcl, Lypla2, Gm13013, Kdm1a, ENSMUSG00000085833, Wnt4, ENSMUSG00000089199, Cdc42, Hspg2, Ece1, Sh2d5, Micos10, Mrto4, Emc1, Gm21969, Gm13029, Arhgef10l, Atp13a2, ENSMUSG00000093180, Fblim1, Slc25a34, Plekhm2, Ctrc, Gm13062, Prdm2,
Pramel12, Dhrs3, Plod1, Nppa, Clcn6, Mad2l2, Exosc10, Casz1, Pgd, Gm16188, ENSMUSG00000084807, ENSMUSG00000082140, Errfi1, 1700045H11Rik, Vamp3, Thap3, Icmt, Kcnab2, Nphp4, Dffb, Cep104, Lrrc47, Prxl2b, Tnfrsf14, Rer1,
Morn1, Prkcz, Gabrd, Gnb1, Ssu72, Atad3a, Atad3aos, Ankrd65, ENSMUSG00000098638, Mxra8, Ints11, Cptp, Ttll10, Rnf223, Isg15, Akap9, Fzd1, Fam237b, Zfp804b, Sri, Gm15730, Dbf4, Slc25a40, Crot, ENSMUSG00000099209,
Gm37153, Tmem243, Speer1c, Gm6650, Sema3e, Hgf, Rsbn1l, A630072M18Rik, Gsap, Fam185a, Ccdc146, ENSMUSG00000073152, Srpk2, Pus7, Klhl7, ENSMUSG00000086729, Fastk, ENSMUSG00000104190, ENSMUSG00000067719, Chpf2, ENSMUSG00000089475, Prkag2os2, Actr3b, Paxip1, Lmbr1,
ENSMUSG00000097561, Ube3c, ENSMUSG00000085099, Slc35f6, Mir5625, Cenpa, Mapre3, Agbl5, Abhd1, Trim54, Fndc4, Gm43809, Ppp1cb, Yes1, ENSMUSG00000107277, Depdc5, Ywhah, Gm42849, Mxd4os1, Gm43458, Rnf4, Gm22847, Add1, Mir7036b, Gm42867,
Htt, Rgs12, Adra2c, Trmt44, Grpel1, Tbc1d14, Wfs1, Gm26647, Crmp1, Evc, Slc2a9, Zfp518b, ENSMUSG00000106865, Rab28, Cpeb2, Cd38, Prom1, ENSMUSG00000072962, Gm36017, Gm42981, Med28, ENSMUSG00000105459, Slit2, 8030423F21Rik, Pi4k2b,
Anapc4, ENSMUSG00000106538, ENSMUSG00000077696, Gm10441, Gm40304, Gm24235, Gm23015, Pgm2, Gm43721, C030018K13Rik, ENSMUSG00000093029, Fam114a1, Mir574, Klhl5, Rbm47, Gm26725, ENSMUSG00000106706, Bend4, ENSMUSG00000097840, C330024D21Rik, Shisa3, ENSMUSG00000106947, Kctd8, ENSMUSG00000093129, Gnpda2,
Gabrg1, Gm43717, Tec, Gm42732, Gm15653, 1700019F05Rik, Rasl11b, Fip1l1, Lnx1, Gm42576, Chic2, Gm42802, Tmem165, Clock, Gm7467, Exoc1, Aasdh, ENSMUSG00000072852, Spink2, Mir5098, Gm34728, Uba6, Ythdc1, Sult1b1, Grsf1,
Mob1b, Slc4a4, Cxcl3, Cxcl1, Cdkl2, Uso1, Ppef2, Naaa, Art3, ENSMUSG00000060183, Gm2673, Nup54, Mir1961, Bmp2k, Gm9484, Paqr3, Gm17092, Plac8, Arhgap24, Slc10a6, Nudt9, Dmp1, Spp1, Gm42793, Pkd2,
Zfp951, Lrrc8b, ENSMUSG00000105826, Gm10359, ENSMUSG00000099061, Gm29464, Hfm1, Tgfbr3, Gm26692, ENSMUSG00000105421, Gm43593, Gm43592, Mtf2, ENSMUSG00000072769, Tmem271rt, Slc49a3, Tmem175, Gak, ENSMUSG00000106028, Zfp932, ENSMUSG00000097863, Gm35315, Golga3, ENSMUSG00000086247, Pus1,
Gm42778, Gm42161, Iscu, Kctd10, Ube3b, Fam222a, Ankrd13a, Cabp1, Rnf10, Coq5, Dynll1, ENSMUSG00000086368, Srsf9, Cox6a1, ENSMUSG00000107288, Mir7030, Cit, Hspb8, Gm42853, Pebp1, Wsb2, Tesc, Gm42545, Med13l, Gm43785,
Gm43051, 4930413E15Rik, 1700021F13Rik, Rbm19, Drc10, Tpcn1, Oas1d, Rpl6, Gm26205, Hectd4, Gm42917, Trafd1, Gm42020, Tmem116, Erp29, Adam1a, Gm42878, Acad10, Brap, Myl2, Ppp1cc, Gm15842, Vps29, Rad9b, Fam216a,
Gpn3, Gm15846, Gm43361, P2rx7, P2rx4, A930024E05Rik, ENSMUSG00000080836, Setd1b, AI480526, Psmd9, Diablo, Vps33a, Hip1r, Gm43661, Arl6ip4, Pitpnm2os2, Mphosph9, Mtrfr, Tctn2, Gm42838, ENSMUSG00000104932, Slc15a4, Gm43474, Rimbp2, Stx2,
Sfswap, ENSMUSG00000104873, Gm23245, Sumf2, Phkg1, Gm43483, Gm43019, Gm43480, Mir3965, Gtf2ird1, Gm42882, ENSMUSG00000072573, Nsun5, Tmem120a, Ywhag, Rasa4, Plod3, Znhit1, Ache, Ufsp1, Srrt, ENSMUSG00000090873, ENSMUSG00000029720, Fbxo24, Lrch4,
Agfg2, Ppp1r35, Mir25, Mir106b, Mir93, Cnpy4, Taf6, Trappc14, 6330418K02Rik, Fam20c, Sun1, ENSMUSG00000106127, Get4, Gpr146, Snx8, Eif3b, Brat1, Wipi2, Zfp853, Cyth3, ENSMUSG00000097287, ENSMUSG00000093856, Mir7039, Pdap1, Bud31,
Ptcd1, Cpsf4, Atp5mf, Rnf6, Cdk8, Wasf3, Gm25091, Gm23202, Gtf3a, Mtif3, ENSMUSG00000106899, Katnal1, ENSMUSG00000108207, Gm42791, 5930430L01Rik, Gm42787, Gm43150, Tex26, Hsph1, ENSMUSG00000106674, 4930500F04Rik, Gm43597, Gm43807, Rfc3, Gm37883,
Casd1, Ppp1r9a, Pdk4, Sdhaf3, Gm26774, A430035B10Rik, Ica1, Nxph1, Coxfa4, Tmem168, ENSMUSG00000098525, ENSMUSG00000098874, Cttnbp2, Iqub, Gm20756, Fscn3, Gm26021, Garin1b, Ccdc136, Irf5, Tspan33, Gm13717, ENSMUSG00000065343, Mir182, Ube2h,
1700095J07Rik, ENSMUSG00000087846, Mir29a, Gm37728, Podxl, Gm13848, Lrguk, Slc35b4, Zc3hav1l, Ubn2, Klrg2, Trbv2, Trbv3, Gstk1, Or2r11, Gm44141, Zfp956, Gm6443, Lrrc61, Gm53041, Rarres2, AI854703, Tmem176a, Aoc1l1, Gpnmb,
ENSMUSG00000107758, Cycs, 5430402O13Rik, Gm8035, Gm44402, Hnrnpa2b1, Cbx3, 5730596B20Rik, Hoxa4, Hoxa6, Hoxa7, Hibadh, Tax1bp1, Gm43966, Creb5, Tril, ENSMUSG00000087670, Chn2, Mturn, Gm28402, Znrf2, Gm44185, ENSMUSG00000096087, Lsm5, Kbtbd2,
ENSMUSG00000108080, Vmn1r4, Abcg2, Herc3, Nap1l5, Snca, Prdm5, ENSMUSG00000085689, Gng12, ENSMUSG00000053442, Gadd45a, E230016M11Rik, Tacstd2, ENSMUSG00000106331, Eif2ak3, Spmip9, Thnsl2, Chmp3, ENSMUSG00000107406, St3gal5, Atoh8, 0610030E20Rik, Sh2d6, Capg, Gm44475,
Gcfc2, Mrpl19, Gm44145, Gm32591, Loxl3, Mrpl53, ENSMUSG00000087578, Wbp1, Gm44287, Rtkn, Gm21284, Vax2, Vax2os, ENSMUSG00000098848, Ankrd53, 1700124L16Rik, Dysf, Gm10445, Sfxn5, Smyd5, Pcyox1, A430078I02Rik, Gm28720, Aak1, 2610306M01Rik,
Gm44093, Gfpt1, Gm44414, Prokr1, Aplf, E230015B07Rik, Gp9, ENSMUSG00000108120, Gm45140, Cnbp, ENSMUSG00000107798, Gm44187, Ruvbl1, Abtb1, Gm15612, Tpra1, Vmn1r43, Vmn1r42, BC048671, Zxdc, Gm44117, Aldh1l1, Nup210, Hdac11, Fbln2,
Ccdc174, Gm44712, 4930590J08Rik, Nr2c2, Gm44224, Gm7812, Lrig1, 4930511E03Rik, Gm44442, Gm33201, Gm44169, Itpr1, Grm7, Gm20387, Thumpd3, Gm43868, Gm16161, Ttll3, Rpusd3, Il17re, Tatdn2, Sec13, Hrh1, Gm44331, Syn2,
ENSMUSG00000097486, Pparg, Mkrn2, Raf1, ENSMUSG00000107994, Cand2, H1f8, Tmcc1, ENSMUSG00000092625, Zfand4, Gm44103, Or13a1, Depp1, Rassf4, ENSMUSG00000042087, Rasgef1a, Csgalnact2, Zfp9, Dcp1b, Fbxl14, B4galnt3, Gm44124, Slc25a18, ENSMUSG00000093409, Gm44260,
Tuba8, Apobec1, Foxj2, Gm26826, C3ar1, 1700027F06Rik, C1s1, Gm15884, Ptpn6, Gm20531, Gm45234, Atn1, Gpr162, Cops7a, Pianp, Zfp384, Mir7045, Nop2, Tapbpl, Plekhg6, Tead4, Tex52, Gm44596, Fkbp4, Gm10069,
ENSMUSG00000030363, Clec2h, Gabarapl1, ENSMUSG00000097675, Klra1, Gm43984, Bcl2l14, Dusp16, Lockd, Gm44238, Apold1, Fam234b, Gm36582, Emp1, Grin2b, Gm26653, Art4, Arhgdib, Pyroxd1, Recql, Golt1b, Rassf8, ENSMUSG00000085658, Bhlhe41, Sspn,
Itpr2, Fgfr1op2, Ints13, Med21, Caprin2, Etfbkmt, Gm29708, AU018091, 3300002P13Rik, Gm44920, Cnot3, ENSMUSG00000085039, Leng9, Gm15873, Dnaaf3, Cox6b2, Zfp579, Zfp580, ENSMUSG00000109549, U2af2, Zfp787, Gm45841, Zfp667, ENSMUSG00000109080, Zfp582,
Zfp773, Zik1, Zfp606, Bicra, Inafm1, Gm45508, Gm45510, Gm17826, Gm29443, Arhgap35, Ceacam9, Slc1a5, ENSMUSG00000108671, Pnma8b, Ccdc8, Hif3a, ENSMUSG00000108807, Psg19, Mill2, Ccdc61, Nova2, Irf2bp1, Dmwd, Ppm1n, Klc3,
A930016O22Rik, Rpl7a-ps8, Zfp112, Zfp235, Zfp111, Zfp109, Zfp108, Smg9, D930028M14Rik, Dedd2, ENSMUSG00000108523, Prr19, Ceacam2, Cyp2s1, Gm46015, Map3k10, Zfp59, Rps16, ENSMUSG00000077711, Fbxo17, Gm44699, Actn4, Spred3, Psmd8, Catsperg1,
Dpf1, Gm44632, Sipa1l3, Zfp790, Zfp940, Gm26554, Zfp27, Mir7668, Zfp383, Zfp14, Zfp260, Zfp382, Zfp146, Gm5113, 1700020L13Rik, Wdr62, Sdhaf1, ENSMUSG00000109049, Nphs1, Kirrel2, Psenen, U2af1l4, Gm49396, Cox6b1, Hpn,
Gm28614, Gm28615, Wtip, Uba2, Garre1, ENSMUSG00000086184, Lsm14a, ENSMUSG00000108732, Gm25922, Cebpg, ENSMUSG00000108333, Slc7a10, Gpatch1, Rhpn2, Cep89, Faap24, Ankrd27, Rgs9bp, Gm38285, Ccne1, Zfp939, ENSMUSG00000046372, AI987944, Gm17102, Zfp175,
Gm44818, Zfp719, Ctu1, ENSMUSG00000108783, Josd2, Emc10, Garin5a, Pold1, ENSMUSG00000074141, ENSMUSG00000109111, Prr12, Gm45669, Snord35b, Kash5, Dkkl1, Trpm4, Lhb, ENSMUSG00000076036, Tulp2, Gm45808, Nucb1, Izumo1, ENSMUSG00000110357, Sphk2, Rpl18,
Sack1e, ENSMUSG00000109673, ENSMUSG00000109962, Kcnc1, Sergef, Misfa, Gm14377, Csrp3, Gm44913, Gas2, ENSMUSG00000099089, Gm44509, Gabra5, Gabrb3, ENSMUSG00000077356, ENSMUSG00000094304, ENSMUSG00000095154, Mkrn3, ENSMUSG00000087989, Gm44718, E030018B13Rik, Mir6416, Mphosph10, Mcee, Nsmce3,
Tjp1, Mef2a, Ttc23, Igf1r, Fam169b, 6030442E23Rik, Mctp2, Chd2, Mir7-2, Aen, Isg20, Mesp2, Gm21057, Gm45203, Ttll13, Iqgap1, Wdr73, Nmb, Sec11a, Platr32, Cpeb1, Btbd1, Tm6sf1, Hdgfl3, Efl1,
Saxo2, Gm45838, Fah, AI314278, Prss23, Me3, ENSMUSG00000092071, Eed, E230029C05Rik, Tmem126b, Dlg2, ENSMUSG00000109574, Rab30, ENSMUSG00000074024, Gm25860, Gm19761, Pak1, Capn5, Acer3, Gm44507, Gm23479, Dgat2, Gm26705, Serpinh1, Xrra1,
Rnf169, Kcne3, Pgm2l1, Gm34821, Dnajb13, Atg16l2, Stard10, Arap1, Inppl1, Art5, Or55b3, Trim12c, Or52u1, Fhip1b, Gm45885, Taf10, Gm22372, Rbmxl2, Syt9, Rpl27a, Snora3, Akip1, ENSMUSG00000099803, Gm21123, B430319F04Rik,
Zbed5-ps, ENSMUSG00000085049, Tead1, Gm45614, Gm18599, Insc, Coq7, Tmc7, Ccp110, Rexo5, Eri2, Vwa3a, Gm44661, Slc68a2, Cdr2, Mettl9, ENSMUSG00000053358, Cog7, Gm44987, Ndufab1, Plk1, ENSMUSG00000086942, Lcmt1, Gm25759, Xpo6,
Nfatc2ip, Eif3c, Gm25579, Cln3, Apobr, ENSMUSG00000108357, ENSMUSG00000108382, Gdpd3, Ypel3, ENSMUSG00000055323, Tbx6, Gm44854, Kctd13, Gm21984, Cdipt, Cdiptos, Kif22, Sephs2, Gm44729, Zfp768, Zfp689, B130055M24Rik, Mir7060, Gm39090, Fbxl19,
ENSMUSG00000108402, Stx4a, Zfp668, Zfp646, Gm21974, ENSMUSG00000108479, Bckdk, Kat8, Rusf1, Tial1, Gm32816, ENSMUSG00000108626, Ate1, Gm44647, Nsmce4a, Hmx2, Gm16764, Lhpp, ENSMUSG00000110282, Insyn2a, Mgmt, Glrx3, ENSMUSG00000098629, Pwwp2b, Fuom,
Paox, Zfp941, Ifitm5, Ifitm1, Pkp3, Sigirr, Ptdss2, Eps8l2, Cend1, Snora52, Gm10575, Krtap5-25, Ifitm10, Prr33, Mrpl23, H19, ENSMUSG00000098816, Igf2os, Ascl2, Gm28821, ENSMUSG00000099240, Kcnq1ot1, Gm37364, Nadsyn1, Stxbp2,
Snapc2, Cers4, Gm7461, Gm6410, Shcbp1, Gm2448, Arglu1, Mir7654, 3930402G23Rik, ENSMUSG00000084783, ENSMUSG00000096957, Ankrd10, Mir7238, Gm45592, Gm18991, Arhgef7, Atp11a, Gm25014, Tfdp1, Rasa3, Defb3, ENSMUSG00000095766, Atp7b, Alg11, Thsd1,
Smim19, Slc20a2, Vdac3, Ap3m2, ENSMUSG00000054822, ENSMUSG00000106605, Tcim, Adam9, Tm2d2, Gm45745, Tacc1, ENSMUSG00000110110, Gm45411, ENSMUSG00000087981, Adgra2, Brf2, Rab11fip1, ENSMUSG00000109674, ENSMUSG00000097776, Dusp26, Tti2, Pofut3, Wrn, Gtf2e2, Gm45817,
Gm9951, Gm45349, ENSMUSG00000110015, Gm45626, 5430403N17Rik, Sgcz, Micu3, Mir7666, Pcm1, Fat1, ENSMUSG00000110409, Cyp4v3, ENSMUSG00000077499, ENSMUSG00000105754, Ankrd37, Gm45253, Cenpu, Gm45554, Asb5, Fbxo8, Cep44, ENSMUSG00000076392, Hdnr, Hmgb2, Gm45809,
Gm16178, Tll1, Mir710, Cpe, Apela, Gm45886, Lpl, Zfp930, Zfp781a, Gm25661, Zfp963, Gatad2a, Sugp1, Mau2, Hapln4, Ncan, Slc25a42, Upf1, ENSMUSG00000110052, Crlf1, Uba52, Rab3a, Mast3, Arrdc2, Mir7067,
Map1s, Babam1, Ushbp1, Abhd8, Gtpbp3, Mvb12a, Tmem221, Gm45694, Gm45734, Eps15l1, Gm45779, Calr3, Med26, Nwd1, ENSMUSG00000093276, Hmox1, Slc10a7, Rbmxl1, Smad1, Gm45602, Otud4, ENSMUSG00000094594, Anapc10, Abce1, Gab1,
ENSMUSG00000109587, Gm45538, Il15, Noazfp, Clgn, Gm18001, Dnajb1, Gipc1, Ptger1, Pkn1, Adgre5, Adgrl1, Misp3, Mir1199, Rln3, Podnl1, Mir27a, Mir24-2, Mir23a, Gm26532, Mir3074-2, D8Ertd738e, Gm50464, Lyl1, Junb,
Fbxw9, A230103J11Rik, Mylk3, Gm45594, Gpt2, Gm23904, Nkd1, Nod2, ENSMUSG00000105321, Gm45640, Rpgrip1l, Fto, Mt3, Mt2, Arl2bp, Dok4, Adgrg5, ENSMUSG00000070111, Adgrg3, Katnb1, Gm31036, Cfap263, Gm31518, Ndrg4, Cnot1,
4930513N10Rik, Tk2, Pdp2, Ces2h, Ces4a, Phaf1, Hsf4, Exoc3l, E2f4, Slc9a5, Atp6v0d1, ENSMUSG00000104168, Pskh1, Ctrl, Gm16156, Mir7074, Dus2, Esrp2, 1810019D21Rik, Cog8, Nip7, Zfhx3, Dhodh, Pkd1l3, Zfp612,
Cmtr2, Mtss2, Il34, ENSMUSG00000085068, Ddx19b, Pdpr, Cfdp1, ENSMUSG00000089000, Kars1, Terf2ip, Gcsh, Gan, ENSMUSG00000110494, Cdh13, Taf1c, Cotl1, Usp10, ENSMUSG00000092329, Crispld2, Gm38379, Mir7687, Clmb, Cox4i1, Emc8, Gm27021,
1700030M09Rik, Banp, Gm27011, Gm20681, Cyba, Snai3, Aprt, A530010L16Rik, ENSMUSG00000065915, Mir7079, Fanca, 4732419C18Rik, Gm45866, Nup133, Gm45890, Gm9172, Trim67, ENSMUSG00000090118, Fsaf1, Gnpat, Sprtn, Exoc8, Gm45874, Map3k21, Gm11168,
Gm10720, Gm10719, Gm10717, Mir101c, 4930433N12Rik, Alkbh8, Mmp13, Cfap300, Gm16833, Jrkl, Ccdc82, Maml2, Cep57, Gm47535, Amotl1, Fut4, Gm18789, Gm22658, Vstm5, Zfp558, Zfp317, Zfp560, ENSMUSG00000110910, Zfp26, Zfp266,
Fbxl12os, Gm48069, Ppan, Dnmt1, Gm26592, Cdc37, Pde4a, Mir199a-1, Yipf2, Timm29, Ldlr, ENSMUSG00000097155, Mir7083, Epor, Rgl3, Acp5, ENSMUSG00000109765, Anln, Gm17545, Rp9, Herpud2, Gm29642, Igsf9b, Adamts15, Nfrkb,
Tmem45b, Barx2, Kcnj5, Gm27163, Gm32171, Gm47785, Srpra, Foxred1, ENSMUSG00000111059, Cdon, Hyls1, Pate2, Gm48717, Tmem218, Ccdc15, Msantd2, Esam, ENSMUSG00000095118, ENSMUSG00000096263, Gm48565, Gm48736, Arhgef12, Tlcd5, Oaf, D630033O11Rik,
ENSMUSG00000097617, Drc12, Abcg4, Gm24166, ENSMUSG00000111082, Ube4a, Mpzl2, Mpzl3, Gm48840, Mir7087, A830035O19Rik, Sidt2, Pafah1b2, Zw10, ENSMUSG00000105991, Ncam1, Il18, Alg9, Gm25558, Sik2, Hoatz, Mir34b, Gm47854, Fdx1, Ddx10,
Exph5, 4930550C14Rik, Npat, Atm, Rab39a, Tnfaip8l3, Gldn, Dmxl2, Idh3a, Acsbg1, ENSMUSG00000110867, Skic8, Ireb2, Isl2, Gm17226, ENSMUSG00000076281, Gm26868, ENSMUSG00000074284, Ppcdc, Fam219b, ENSMUSG00000097445, Scamp2, Clk3, Ubl7, Stoml1,
4930461G14Rik, ENSMUSG00000103486, Adpgk, Hexa, Celf6, Gm47676, ENSMUSG00000095956, ENSMUSG00000052143, Gm5122, ENSMUSG00000111180, ENSMUSG00000088743, Paqr5, Anp32a, Fem1b, Calml4, Pias1, ENSMUSG00000094201, Clpx, Pdcd7, Kbtbd13, Slc51b, Mtfmt, Rbpms2, Oaz2, Zfp609,
Snx22, Herc1, Usp3, Aph1c, Gm17098, Gm10646, Gtf2a2, Gm10642, Gm47268, Polr2m, Gm37879, Tex9, Gm23057, Pygo1, Gm44503, Dnaaf4, Atosa, Myo5a, Leo1, Tmod2, Gm38083, Gm27210, Gclc, Gm34829, Ooep,
LOC118567730, Cgas, Gm47430, Cox7a2, Cdc50a, 4930429F24Rik, ENSMUSG00000111717, D430036J16Rik, Hmgn3, Gm29054, Gm37307, Elovl4, Ttk, Bckdhb, Gm36278, Gm29164, Gm39388, Cyb5r4, Snhg5, 9430037G07Rik, 9330159M07Rik, Gm26611, Rasgrf1, Ctsh, Morf4l1,
Gm18378, Plscr5, Plscr1, Plod2, 4933400C23Rik, Gm16262, Pls1, Xrn1, ENSMUSG00000097777, Lrrc78, ENSMUSG00000101615, ENSMUSG00000101209, Clstn2, Mrps22, Foxl2, Foxl2os, Armc8, Gm23594, Slc35g2, Gm47803, Msl2, ENSMUSG00000096166, Cep63, Anapc13, Gm36958,
Gm47416, Ryk, Topbp1, 5830418P13Rik, Gm47328, 4932413F04Rik, Tmem108, Uba5, Acad11, Dnajc13, Gm37563, Acp3, Gm28548, Gm25904, Mrpl3, Nudt16, Iqcf1, Tex264, Dcaf1, Gm37612, Cish, Gm17040, Hemk1, Zmynd10, Rassf1,
Ifrd2, Gm16343, Lsmem2, Rbm6, Mst1r, Apeh, Nicn1, Gm37401, Usp4, Wdr6, P4htm, Gm24259, Gm37284, Col7a1, Plxnb1, Cspg5, Mir6236, Kif9, Klhl18, Ccdc12, Myl3, Als2cl, Tmie, ENSMUSG00000089082, Gm7183,
Clasp2, Bcl2a1c, Crtap, ENSMUSG00000097821, Dync1li1, ENSMUSG00000052724, Cmtm7, Tgfbr2, Golga4, Gm16295, Myd88, Gorasp1, Ttc21a, Cx3cr1, Gm24044, Myrip, ENSMUSG00000110730, Ulk4, ENSMUSG00000110863, Trak1, Gm47092, Zbtb47, ENSMUSG00000097820, 1110059G10Rik, Kif15,
ENSMUSG00000110834, 2010315B03Rik, Ppp2r3d, Clcn5, Wdr45, Gm45208, Gripap1, Pim2, Porcn, Gm6798, Dynlt3, Mid1ip1, Gm14493, Maoa, Ndufb11, Rbm10, Cdk16, Timp1, Syn1, Uxt, A230072C01Rik, Zfp182, Zfp300, ENSMUSG00000087586, Gm53006,
Klhl13, Gm14523, ENSMUSG00000118439, Slc25a43, Gm14549, Septin6, Rpl39, Upf3b, Ndufa1, Rnf113a1, Cul4b, Xiap, Zdhhc9, Gpr119, Rbmx2, Hs6st2, ENSMUSG00000087365, Plac1, Pabir2, Rtl8a, Rtl8b, Ints6l, Fhl1, Atp11c, Ids,
Eola1, Tmem185a, Mtm1, Mtmr1, Cd99l2, Hmgb3, Prrg3, Xlr4a, Zfp275, Bgn, Pnck, Arhgap4, Emd, Mir7091, Gm14846, Atp6ap1, Lage3, Slc10a3, Dxz4, Gm14748, Gm24470, Tab3, Gk, Il1rapl1, Pcyt1b,
Pdk3, Gspt2, Arhgef9, Amer1, Zc4h2, Gm24718, Eda2r, Pdzd11, Kif4, ENSMUSG00000085314, Foxo4, Nono, Gm6184, Gm4779, 8030474K03Rik, ENSMUSG00000082284, Ercc6l, Cited1, Gm14858, Phka1, ENSMUSG00000098743, ENSMUSG00000098262, Rps12-ps1, ENSMUSG00000099287, Rlim,
Gm22266, Gm22430, Pbdc1, Magt1, Taf9b, Lpar4, 2810403D21Rik, Brwd3, 5730416F02Rik, ENSMUSG00000082189, Rps6ka6, Chm, Cldn34c1, Pcdh19, Timm8a1, Rpl36a, Armcx1, Armcx3, Mir7093, Bhlhb9, Tceal5, Tceal9, Il1rapl2, 4930513O06Rik, Pwwp3b,
Rnf128, Irs4, Tmem164, Maged2, Gnl3l, Fgd1, Gm15138, Wnk3, Fam120c, ENSMUSG00000082423, Iqsec2, Kantr, Tspyl2, Gpr173, 3010001F23Rik, Mageh1, 9530051G07Rik, Ubqln2, Nbdy, ENSMUSG00000109128, Spin2c, ENSMUSG00000052157, Sms, Mbtps2, Smpx,
Scml2, Syap1, Piga, Fancb, Mospd2, Glra2, Gemin8, Tceanc, ENSMUSG00000087677, Gm15261
